RNA polymerase II transcription factor binding (GO:0001085)
Danio rerio, FishEnrichr library GO Molecular Function 2018

Set type: genes annotated to a Gene Ontology molecular function

Genes (62):
- ankrd1a (ankyrin repeat domain 1a (cardiac muscle))
- ankrd1b (ankyrin repeat domain 1b (cardiac muscle))
- ankrd2 (ankyrin repeat domain 2 (stretch responsive muscle))
- ankrd52b (ankyrin repeat domain 52b)
- atn1 (atrophin 1)
- id1 (inhibitor of DNA binding 1, HLH protein)
- id2a (inhibitor of DNA binding 2a)
- id2b (inhibitor of DNA binding 2b)
- id3 (inhibitor of DNA binding 3)
- id4 (inhibitor of DNA binding 4)
- ldb1a (LIM domain binding 1a)
- ldb2a (LIM domain binding 2a)
- ldb2b (LIM domain binding 2b)
- mef2aa (myocyte enhancer factor 2aa)
- mef2ab (myocyte enhancer factor 2ab)
- mef2b (myocyte enhancer factor 2b)
- mef2ca (myocyte enhancer factor 2ca)
- mef2cb (myocyte enhancer factor 2cb)
- mef2d (myocyte enhancer factor 2d)
- mier1a (mesoderm induction early response 1a, transcriptional regulator)
- mier1b (mesoderm induction early response 1b, transcriptional regulator)
- mier2 (mesoderm induction early response 1, family member 2)
- mier3a (mesoderm induction early response 1, family member 3 a)
- mier3b (mesoderm induction early response 1, family member 3 b)
- mta1 (metastasis associated 1)
- mta2 (metastasis associated 1 family, member 2)
- mta3 (metastasis associated 1 family, member 3)
- mtdha (metadherin a)
- mtdhb (metadherin b)
- pitx1 (paired-like homeodomain 1)
- pitx2 (paired-like homeodomain 2)
- pitx3 (paired-like homeodomain 3)
- pparaa (peroxisome proliferator-activated receptor alpha a)
- pparab (peroxisome proliferator-activated receptor alpha b)
- pparda (peroxisome proliferator-activated receptor delta a)
- ppardb (peroxisome proliferator-activated receptor delta b)
- pparg (peroxisome proliferator-activated receptor gamma)
- rb1 (retinoblastoma 1)
- rbl1 (retinoblastoma-like 1 (p107))
- rbl2 (retinoblastoma-like 2 (p130))
- rbpja (recombination signal binding protein for immunoglobulin kappa J region a)
- rbpjb (recombination signal binding protein for immunoglobulin kappa J region b)
- rerea (arginine-glutamic acid dipeptide (RE) repeats a)
- rereb (arginine-glutamic acid dipeptide (RE) repeats b)
- si:ch211-177d9
- si:ch211-203b8
- taf12 (TAF12 RNA polymerase II, TATA box binding protein (TBP)-associated factor)
- taf6 (TAF6 RNA polymerase II, TATA box binding protein (TBP)-associated factor)
- taf6l (TAF6-like RNA polymerase II, p300/CBP-associated factor (PCAF)-associated factor)
- tbx5a (T-box transcription factor 5a)
- tcerg1a (transcription elongation regulator 1a (CA150))
- tcerg1b (transcription elongation regulator 1b (CA150))
- tead1a (TEA domain family member 1a)
- tead1b (TEA domain family member 1b)
- tead3a (TEA domain family member 3 a)
- tead3b (TEA domain family member 3 b)
- tnni3k (TNNI3 interacting kinase)
- yy1a (YY1 transcription factor a)
- yy1b (YY1 transcription factor b)
- zfpm1 (zinc finger protein, FOG family member 1)
- zfpm2a (zinc finger protein, FOG family member 2a)
- zfpm2b (zinc finger protein, FOG family member 2b)
